Organism: Caenorhabditis elegans
Source: TF2DNA, genes with a predicted binding site upstream (part 3 of 3)

Predicted targets, continued:
set-19, set-20, set-21, set-22, set-25, set-27, set-29, set-3, sex-1, sft-1, sft-4, sftb-2, sfxn-1.1, sfxn-1.5, sfxn-5, sgca-1, sgk-1, sgn-1, sgt-1, shc-1, shk-1, shl-1, sike-1, sipa-1, skn-1,
sknr-1, skp-1, skpo-1, skpo-2, skpo-3, skr-1, skr-17, skr-19, skr-20, skr-21, skr-3, skr-4, skr-5, skr-8, slc-17.1, slc-17.2, slc-17.3, slc-17.7, slc-17.8, slc-25A10, slc-25A29, slc-30A9, slc-36.4, slc-36.5, slc-5A12,
slc-9B.2, slcf-1, slcr-46.2, slcr-46.3, slfl-3, slfl-4, slfl-5, sli-1, slo-2, sluh-7, slx-1, sly-1, sma-3, sma-5, sma-6, smap-1, smex-1, smf-1, smf-2, smf-3, smg-1, smg-3, smg-4, smg-9, smgl-1,
smgl-2, smk-1, smo-1, smrc-1, smrd-1, smrn-1, sms-1, sms-5, smu-1, smvt-1, smz-2, sna-1, snai-1, snb-2, snb-6, snf-7, snr-3, snr-4, snr-7, snrp-3, snrp-40.1, snt-5, snt-7, snx-13, snx-14,
snx-27, soc-1, soc-2, sod-1, sodh-2, sol-2, somi-1, sop-2, sor-1, sos-1, sox-3, sox-4, spat-1, spc-1, spch-1, spch-2, spcs-3, spe-11, spe-12, spe-18, spe-21, spe-27, spe-36, spe-39, spe-41,
spe-44, spe-49, spe-55, spe-57, spe-58, spe-6, spe-8, spex-1, spex-2, sph-1, spia-1, spig-10, spig-6, spin-1, spin-4, spl-1, spn-4, spo-11, spp-1, spp-11, spp-14, spp-15, spp-16, spp-18, spp-2,
spp-23, spp-24, spp-29, spp-3, spp-30, spp-31, spp-4, spp-5, spp-6, spp-7, spp-8, spr-1, sprr-1, sprr-2, spsb-1, sptf-2, sptl-2, spv-1, sqr-1, sqrd-1, sqst-3, sqst-4, sqt-1, sqv-1, sqv-5,
sqv-8, sra-2, sra-21, sra-26, sra-28, sra-3, sra-32, sra-34, sra-36, sra-37, sra-38, sra-39, sra-6, sra-7, sra-8, sra-9, srab-1, srab-10, srab-11, srab-13, srab-18, srab-21, srab-23, srab-24, srab-26,
srab-3, srab-7, srab-8, srb-1, srb-11, srb-12, srb-16, srb-17, srb-19, srb-5, srb-7, srbc-1, srbc-10, srbc-14, srbc-15, srbc-18, srbc-19, srbc-20, srbc-23, srbc-24, srbc-25, srbc-26, srbc-3, srbc-31, srbc-33,
srbc-34, srbc-36, srbc-39, srbc-49, srbc-51, srbc-54, srbc-55, srbc-56, srbc-57, srbc-59, srbc-60, srbc-61, srbc-63, srbc-67, srbc-7, srbc-70, srbc-71, srbc-77, srbc-9, src-2, srd-1, srd-10, srd-12, srd-15, srd-19,
srd-20, srd-23, srd-27, srd-3, srd-30, srd-33, srd-34, srd-35, srd-4, srd-41, srd-43, srd-44, srd-46, srd-51, srd-53, srd-54, srd-60, srd-66, srd-68, srd-73, srd-9, srdf-2.1, srdh-1, sre-11, sre-14,
sre-15, sre-2, sre-20, sre-21, sre-22, sre-28, sre-29, sre-3, sre-33, sre-38, sre-40, sre-44, sre-48, sre-49, sre-55, sre-56, sre-6, srf-2, srg-1, srg-11, srg-2, srg-20, srg-27, srg-3, srg-30,
srg-31, srg-32, srg-33, srg-34, srg-36, srg-37, srg-41, srg-42, srg-45, srg-46, srg-51, srg-56, srg-57, srg-64, srg-67, srg-68, srg-69, srg-7, srg-8, srh-10, srh-109, srh-112, srh-113, srh-118, srh-123,
srh-129, srh-132, srh-133, srh-135, srh-136, srh-137, srh-138, srh-142, srh-148, srh-15, srh-16, srh-166, srh-169, srh-174, srh-18, srh-184, srh-185, srh-19, srh-190, srh-193, srh-195, srh-20, srh-200, srh-201, srh-203,
srh-211, srh-213, srh-217, srh-219, srh-223, srh-234, srh-235, srh-236, srh-237, srh-239, srh-241, srh-244, srh-245, srh-25, srh-251, srh-252, srh-266, srh-27, srh-274, srh-275, srh-277, srh-278, srh-279, srh-28, srh-296,
srh-298, srh-299, srh-3, srh-305, srh-31, srh-40, srh-42, srh-44, srh-48, srh-5, srh-52, srh-57, srh-68, srh-71, srh-73, srh-75, srh-77, srh-80, srh-88, srh-89, srh-95, srh-98, sri-19, sri-28, sri-29,
sri-30, sri-32, sri-33, sri-36, sri-38, sri-39, sri-43, sri-45, sri-46, sri-48, sri-5, sri-53, sri-57, sri-6, sri-60, sri-65, sri-7, sri-73, sri-74, srj-1, srj-14, srj-16, srj-19, srj-20, srj-25,
srj-26, srj-29, srj-32, srj-37, srj-4, srj-40, srj-44, srj-45, srj-50, srj-53, srj-57, srj-6, srj-7, srlf-13, srlf-26, srlf-28, srlf-30, srlf-31, srlf-33, srlf-5, srlf-6, srm-1, srn-1, srp-5, srpa-68,
srr-1, srr-2, srr-5, srsx-1, srsx-11, srsx-14, srsx-15, srsx-16, srsx-2, srsx-26, srsx-3, srsx-31, srsx-32, srsx-33, srsx-38, srsx-39, srsx-5, srsx-6, srsx-8, srsx-9, srt-11, srt-12, srt-15, srt-16, srt-22,
srt-27, srt-32, srt-33, srt-35, srt-38, srt-39, srt-40, srt-45, srt-47, srt-48, srt-49, srt-5, srt-52, srt-6, srt-64, srt-65, srt-68, srt-69, srt-9, srtx-1, sru-1, sru-13, sru-2, sru-22, sru-25,
sru-3, sru-36, sru-39, sru-40, sru-8, sru-9, srv-1, srv-11, srv-15, srv-16, srv-19, srv-2, srv-24, srv-26, srv-3, srv-30, srv-31, srv-32, srv-7, srv-9, srw-1, srw-101, srw-108, srw-109, srw-112,
srw-113, srw-12, srw-120, srw-121, srw-122, srw-123, srw-124, srw-13, srw-134, srw-136, srw-137, srw-139, srw-17, srw-19, srw-2, srw-20, srw-26, srw-29, srw-3, srw-33, srw-34, srw-35, srw-36, srw-39, srw-4,
srw-41, srw-54, srw-58, srw-60, srw-61, srw-65, srw-69, srw-7, srw-72, srw-75, srw-79, srw-8, srw-87, srw-9, srw-95, srw-98, srx-108, srx-111, srx-113, srx-114, srx-12, srx-120, srx-129, srx-13, srx-17,
srx-20, srx-22, srx-24, srx-29, srx-31, srx-4, srx-45, srx-48, srx-5, srx-50, srx-51, srx-55, srx-58, srx-59, srx-60, srx-62, srx-63, srx-7, srx-76, srx-77, srx-85, srx-89, srx-90, srx-92, srx-96,
srxa-1, srxa-10, srxa-11, srxa-13, srxa-15, srxa-18, srxa-19, srxa-6, srxa-7, srxa-8, srxa-9, srz-10, srz-103, srz-16, srz-23, srz-29, srz-3, srz-31, srz-38, srz-43, srz-5, srz-54, srz-56, srz-58, srz-6,
srz-60, srz-61, srz-70, srz-72, srz-74, srz-75, srz-76, srz-78, srz-90, ssb-1, sshk-1, ssna-1, ssp-10, ssp-16, ssp-19, ssp-28, ssp-35, ssp-37, ssq-1, ssq-2, sss-2, sta-2, stdh-1, stg-1, stha-3,
sti-1, stn-2, sto-3, str-10, str-109, str-111, str-118, str-122, str-124, str-13, str-130, str-135, str-138, str-139, str-14, str-141, str-143, str-144, str-146, str-151, str-156, str-159, str-16, str-160, str-161,
str-166, str-171, str-177, str-178, str-18, str-182, str-188, str-200, str-204, str-205, str-206, str-208, str-217, str-220, str-224, str-225, str-229, str-230, str-231, str-240, str-243, str-247, str-248, str-252, str-254,
str-256, str-260, str-262, str-264, str-265, str-27, str-28, str-30, str-32, str-33, str-39, str-41, str-48, str-52, str-56, str-6, str-60, str-61, str-67, str-7, str-76, str-78, str-81, str-84, str-85,
str-86, str-87, str-88, str-89, str-93, str-97, strl-1, strm-1, stt-3, sucl-1, sucl-2, sue-1, suex-2, sul-1, sul-3, sulp-2, sulp-3, sulp-8, suox-1, sup-17, sup-18, sup-35, sup-9, sups-1, sur-2,
sur-5, sur-7, suro-1, sut-6, svct-1, svh-11, swah-1, swan-1, swan-2, swm-1, swsn-7, swt-2, swt-4, swt-7, syd-9, syf-2, syf-3, syg-1, syg-2, sym-1, sym-3, sym-4, sys-1, syx-18, syx-3,
syx-6, syx-7, szy-20, szy-5, T01B10.5, T01B7.13, T01B7.5, T01C1.4, T01C3.2, T01C8.2, T01C8.3, T01D1.5, T01D3.6, T01G1.2, T01G5.6, T01G5.7, T01G5.8, T01H3.3, T01H3.5, T02B11.8, T02B11.9, T02C5.1, T02D1.8, T02E9.6, T02G5.14,
T02G5.15, T02G6.2, T02G6.7, T02H6.11, T02H6.4, T03D8.6, T03E6.8, T03E6.9, T03F1.6, T03F6.10, T03F6.9, T03F7.6, T03F7.7, T03G11.9, T03G6.3, T04A11.1, T04A11.4, T04A6.2, T04A6.5, T04A8.13, T04B2.3, T04B8.1, T04C10.3, T04C12.1, T04C12.11,
T04C12.7, T04C12.8, T04D3.1, T04F3.3, T04F3.4, T04F8.2, T04F8.3, T04F8.9, T04H1.5, T05A10.6, T05A12.4, T05A7.11, T05A7.3, T05A7.7, T05A8.6, T05B11.7, T05B4.10, T05B4.13, T05B4.4, T05B4.9, T05B9.1, T05C1.3, T05C12.1, T05C12.4, T05C12.8,
T05C12.9, T05C3.2, T05C3.6, T05D4.2, T05E12.3, T05E12.6, T05E7.1, T05E7.4, T05F1.11, T05F1.15, T05F1.9, T05G5.5, T05H10.4, T05H4.11, T05H4.15, T05H4.4, T06A10.106, T06C10.3, T06C12.12, T06D8.10, T06D8.9, T06E6.15, T06E8.2, T06G6.3, T06G6.4,
T06G6.5, T06G6.6, T06H11.2, T07A5.7, T07A9.12, T07C12.10, T07C4.12, T07D1.5, T07D10.3, T07D3.4, T07D3.6, T07D3.9, T07D4.2, T07E3.2, T07E3.3, T07F12.4, T07F8.1, T07G12.8, T07H3.10, T07H3.7, T07H3.8, T08B1.1, T08B2.11, T08B2.15, T08B2.3,
T08B2.4, T08B6.4, T08D10.3, T08D10.4, T08D2.4, T08E11.1, T08E11.8, T08G11.2, T08G11.3, T08G3.11, T08G3.7, T08G5.1, T08G5.7, T08G5.8, T08H4.2, T09A5.15, T09A5.5, T09B4.3, T09B4.7, T09D3.3, T09D3.9, T09E11.3, T09E11.6, T09F3.5, T09F5.20,
T10B10.4, T10B10.9, T10B11.4, T10B11.5, T10B5.3, T10B5.7, T10C6.15, T10C6.7, T10D4.14, T10D4.6, T10E9.5, T10G3.2, T10G3.3, T11B7.1, T11B7.2, T11F8.1, T11F8.2, T11F8.4, T11F9.7, T11G6.4, T12A2.3, T12A7.10, T12A7.6, T12B3.2, T12B3.3,
T12C9.7, T12D8.5, T12F5.2, T13A10.1, T13C5.2, T13F3.6, T13F3.8, T13G4.4, T13G4.5, T13G4.7, T13H5.1, T13H5.8, T14A8.2, T14B1.1, T14B4.3, T14B4.9, T14E8.2, T14G12.6, T15B12.2, T15B7.1, T15B7.10, T15B7.14, T15B7.15, T15B7.8, T15D6.11,
T15D6.5, T15H9.4, T15H9.5, T16A1.4, T16A1.5, T16A9.5, T16G1.3, T16G1.4, T16G1.9, T16G12.1, T16H12.1, T16H12.3, T17A3.12, T17H7.7, T18D3.5, T19B10.5, T19C3.2, T19C3.3, T19C3.5, T19C4.1, T19C4.5, T19D12.10, T19D12.4, T19D12.5, T19D12.6,
T19E7.6, T19H12.12, T19H12.3, T19H5.4, T19H5.6, T19H5.7, T20B12.7, T20B6.1, T20B6.2, T20D4.10, T20D4.12, T20D4.13, T20D4.16, T20D4.17, T20F10.2, T20F10.5, T20F7.3, T21B10.4, T21B6.3, T21C9.11, T21C9.9, T21D9.2, T21E12.5, T21E8.4, T21E8.5,
T21H8.5, T22B2.2, T22B2.3, T22B3.3, T22B7.3, T22B7.4, T22B7.8, T22C1.1, T22C1.12, T22C8.3, T22D1.18, T22D1.2, T22E5.7, T22F3.10, T22F3.8, T22F7.4, T23B12.6, T23B3.2, T23B3.6, T23B5.3, T23B5.4, T23E1.3, T23E7.6, T23F1.3, T23F11.4,
T23F2.4, T23F4.2, T23F6.2, T23F6.5, T23G4.2, T23G7.3, T24A6.16, T24A6.17, T24A6.2, T24A6.20, T24B8.3, T24B8.4, T24B8.7, T24C12.3, T24C4.2, T24C4.3, T24C4.5, T24D1.2, T24D5.4, T24D5.5, T24D8.6, T24E12.11, T24E12.13, T24E12.2, T24E12.3,
T24G10.2, T24H7.8, T25B2.3, T25B6.1, T25B6.4, T25B6.5, T25B6.6, T25B9.5, T25B9.8, T25D10.4, T25F10.1, T25F10.4, T26A8.3, T26C11.2, T26C11.3, T26C11.4, T26C12.2, T26C12.3, T26C5.2, T26C5.3, T26C5.4, T26E3.10, T26E3.5, T26E3.7, T26E4.18,
T26E4.2, T26E4.4, T26G10.4, T26G10.8, T26G10.9, T26H10.2, T26H5.10, T26H5.11, T26H5.4, T26H5.8, T26H5.9, T26H8.4, T26H8.5, T27A1.2, T27A1.3, T27A10.5, T27A10.6, T27A3.5, T27A3.8, T27A8.3, T27A8.5, T27A8.7, T27E4.7, T27E7.1, T27E7.4,
T27E7.9, T27E9.2, T27F6.1, T27F6.6, T27F6.7, T27F6.8, T28A11.20, T28A11.4, T28A11.6, T28A8.4, T28A8.6, T28B8.3, T28C12.5, T28C6.11, T28C6.7, T28D9.1, T28D9.11, T28D9.4, T28F2.2, T28F3.8, T28F4.1, T28H11.8, taap-1, tads-1, taf-11.1,
taf-2, taf-3, taf-6.1, taf-6.2, taf-7.1, taf-8, tag-10, tag-120, tag-124, tag-131, tag-209, tag-229, tag-234, tag-267, tag-273, tag-275, tag-278, tag-290, tag-293, tag-294, tag-296, tag-297, tag-321, tag-343, tag-52,
tag-72, tap-1, tat-3, tat-5, tatn-1, tba-1, tba-5, tba-8, tbb-1, tbb-4, tbc-12, tbc-19, tbc-6, tbc-7, tbce-1, tbg-1, tbx-11, tbx-31, tbx-32, tbx-34, tbx-9, tcab-1, tceb-3, tctn-1, tdpo-1,
tebp-2, ten-1, tent-5, tep-1, tes-1, tftc-5, thk-1, thn-2, thn-5, thoc-3, thoc-5, tiar-1, tiar-2, tig-2, tig-3, timm-17B.1, tin-10, tin-13, tin-44, tir-1, tkr-2, tkr-3, tkt-1, tli-1, tlp-1,
tmed-1, tmed-12, tmed-4, tmem-131, tmem-132, tmem-135, tmem-138, tmem-145, tmem-184, tmem-24, tmie-1, tni-1, tnsl-1, tnt-2, toc-1, toe-1, toe-2, tofu-7, tomm-20, tomm-40, tomm-70, top-3A, tor-1, tost-1, tph-1,
tpk-1, tpp-2, tps-1, tpst-2, tra-1, tram-1, trcs-1, trcs-2, tre-2, tre-3, tre-4, tres-1, trh-1, trk-1, trmt-10C.2, trmt-6, trpa-1, trpa-2, trpl-3, trpl-4, trpl-5, trpp-10, trpp-5, trpp-8, trt-1,
trx-1, trx-2, trx-3, try-1, try-10, try-11, try-13, try-14, try-15, try-5, try-6, tsct-1, tsen-2, tsen-54, tsg-101, tsp-1, tsp-14, tsp-15, tsp-19, tsp-2, tsp-3, tsp-4, tsp-5, tspo-1, ttbk-2.1,
ttbk-2.2, ttbk-3, ttbk-4, ttbk-5, ttbk-7, ttc-1, ttc-39B, ttll-11, ttll-15, ttll-5, ttm-1, ttm-2, ttm-5, ttn-1, ttr-12, ttr-15, ttr-17, ttr-18, ttr-20, ttr-24, ttr-26, ttr-27, ttr-28, ttr-29, ttr-3,
ttr-31, ttr-32, ttr-37, ttr-38, ttr-4, ttr-40, ttr-42, ttr-44, ttr-45, ttr-46, ttr-47, ttr-50, ttr-51, ttr-52, ttr-54, ttr-55, ttr-56, ttr-6, ttx-3, ttx-7, tub-1, tufm-1, tut-1, twk-1, twk-10,
twk-13, twk-14, twk-17, twk-2, twk-20, twk-22, twk-23, twk-24, twk-25, twk-29, twk-3, twk-31, twk-32, twk-33, twk-43, twk-44, twk-45, twk-46, twk-47, twk-49, twk-7, twk-8, twk-9, txbp-3, txdc-15,
txdc-17, txt-10, txt-17, txt-18, txt-2, txt-4, txt-5, txt-6, txt-9, tyr-5, tyra-2, tyra-3, uad-2, uba-1, uba-5, ubc-1, ubc-23, ubc-24, ubc-26, ubc-6, ubh-3, ubq-2, ubr-1, ubr-4, ubxn-4,
ubxn-5, ubxn-6, ucp-4, ucr-11, ucr-2.1, ucr-2.2, ucr-2.3, uda-1, ufbp-1, ufd-3, ufm-1, ugt-1, ugt-10, ugt-14, ugt-17, ugt-19, ugt-20, ugt-22, ugt-23, ugt-26, ugt-3, ugt-32, ugt-33, ugt-34, ugt-37,
ugt-38, ugt-4, ugt-41, ugt-42, ugt-44, ugt-45, ugt-46, ugt-48, ugt-49, ugt-5, ugt-53, ugt-54, ugt-58, ugt-6, ugt-60, ugt-63, ugt-64, ugt-65, ugt-66, ugt-7, ugtp-1, ule-5, ulp-1, umps-1, unc-103,
unc-105, unc-115, unc-129, unc-130, unc-132, unc-16, unc-2, unc-22, unc-29, unc-36, unc-38, unc-4, unc-40, unc-41, unc-43, unc-52, unc-53, unc-54, unc-61, unc-62, unc-69, unc-70, unc-73, unc-75, unc-76,
unc-77, unc-78, unc-8, unc-83, unc-87, unc-94, unc-95, unk-1, upb-1, upp-1, urb-1, usip-1, usp-33, uvs-1, vab-10, vab-2, vab-23, vab-8, vacl-14, VB0395L.1, VC5.2, vep-1, ver-2, ver-4, vha-10,
vha-13, vha-14, vha-18, vha-4, vha-8, vhl-1, vhp-1, viln-1, viro-2, vit-2, vit-4, vit-5, vit-6, VM106R.1, vmo-1, vpr-1, vps-13A, vps-2, vps-25, vps-34, vps-41, vps-52, vps-53, vps-54, vps-72,
vps-8, vrp-1, vtip-1, vwa-8, VY35H6BL.1, VZK822L.2, W01A8.2, W01A8.6, W01B11.6, W01B6.4, W01C8.5, W01C9.1, W01F3.2, W02A2.9, W02B12.1, W02B12.12, W02D3.12, W02D3.4, W02D7.12, W02D7.6, W02D7.8, W02D9.7, W02G9.10, W02H3.1, W02H5.1,
W02H5.16, W02H5.2, W02H5.8, W03A5.2, W03A5.4, W03C9.1, W03C9.2, W03C9.8, W03D8.10, W03D8.5, W03D8.8, W03D8.9, W03F8.6, W03F9.2, W03F9.3, W03F9.4, W03G1.5, W03G1.8, W03G11.3, W03G11.4, W03H9.1, W04A4.3, W04A8.3, W04A8.4, W04A8.9,
W04B5.3, W04B5.5, W04B5.6, W04C9.2, W04C9.5, W04C9.6, W04D12.1, W04E12.3, W04E12.5, W04E12.9, W04G3.10, W04G3.12, W04G5.3, W04G5.4, W04G5.7, W04G5.9, W05B10.4, W05B10.6, W05B2.2, W05B2.7, W05E10.5, W05F2.4, W05F2.8, W05H12.1, W05H5.2,
W06A7.2, W06B4.1, W06D11.2, W06D11.5, W06D12.6, W06F12.3, W06G6.10, W06G6.11, W06G6.12, W06G6.9, W06H8.6, W07B8.4, W07E11.1, W07G4.2, W07G4.5, W08A12.2, W08D2.11, W08E12.2, W08E12.5, W08E12.6, W08F4.1, W09C2.10, W09C3.1, W09C3.3, W09C3.7,
W09C3.8, W09D10.4, W09D10.5, W09D6.4, W09G12.7, W09G12.8, W09G3.8, W10C4.1, W10C6.2, W10C8.5, W10C8.6, W10G11.17, W10G11.19, W10G11.4, W10G6.6, wac-1.1, wago-1, wago-2, wbp-4, wdfy-2, wdfy-3, wdr-12, wdr-37, wdr-48, wdr-62,
wdr-83, wee-1.3, wht-1, wht-4, wht-5, wht-7, wrn-1, wrt-10, wrt-5, wrt-7, wts-1, wve-1, xbp-1, xbx-4, xbx-5, xdh-1, xnp-1, xol-1, xpb-1, xpc-1, xpo-7, Y102A11A.1, Y102A11A.5, Y102A5C.27, Y102A5C.36,
Y102A5C.40, Y102E9.3, Y102E9.5, Y105C5A.1, Y105C5A.10, Y105C5A.12, Y105C5A.1269, Y105C5A.1270, Y105C5A.1274, Y105C5A.17, Y105C5A.24, Y105C5A.26, Y105C5B.11, Y105C5B.1418, Y105C5B.18, Y105C5B.19, Y105C5B.23, Y105C5B.3, Y105C5B.5, Y105C5B.8, Y105C5B.9, Y105E8A.1, Y105E8A.13, Y105E8A.14, Y105E8A.20,
Y105E8A.21, Y105E8A.24, Y105E8A.28, Y105E8B.11, Y105E8B.9, Y106G6D.2, Y106G6D.4, Y106G6D.8, Y106G6E.1, Y106G6E.4, Y106G6G.2, Y106G6H.1, Y106G6H.14, Y106G6H.8, Y10G11A.1, Y110A2AL.3, Y110A2AL.9, Y110A2AM.4, Y110A7A.15, Y110A7A.21, Y111B2A.12, Y113G7A.13, Y113G7A.14, Y113G7B.12, Y113G7B.15,
Y116A8A.6, Y116A8C.19, Y116A8C.23, Y116A8C.24, Y116A8C.25, Y116A8C.27, Y116A8C.33, Y116A8C.463, Y116A8C.49, Y116F11A.6, Y119C1A.1, Y119C1B.3, Y119D3B.21, Y11D7A.10, Y11D7A.19, Y11D7A.3, Y11D7A.5, Y11D7A.7, Y12A6A.1, Y14H12A.1, Y14H12B.1, Y15E3A.4, Y17D7B.2, Y17D7C.2, Y17G7B.17,
Y17G7B.19, Y17G7B.22, Y17G9A.2, Y17G9A.3, Y17G9A.4, Y17G9B.11, Y17G9B.8, Y18D10A.21, Y18D10A.23, Y18H1A.11, Y19D10B.1, Y1A5A.1, Y20C6A.1, Y20F4.4, Y22D7AL.11, Y22D7AL.12, Y22D7AL.13, Y22D7AL.15, Y22D7AL.16, Y22D7AL.9, Y22D7AR.12, Y22D7AR.2, Y22F5A.11, Y23H5A.2, Y23H5B.3,
Y23H5B.5, Y23H5B.7, Y24D9A.6, Y24F12A.1, Y25C1A.13, Y25C1A.2, Y25C1A.7, Y26D4A.21, Y26D4A.3, Y26D4A.5, Y26E6A.3, Y27F2A.10, Y27F2A.6, Y27F2A.8, Y27F2A.9, Y2H9A.4, Y32B12A.4, Y32B12A.5, Y32B12B.8, Y32B12C.1, Y32F6A.4, Y32F6A.5, Y32G9A.12, Y32G9A.5, Y32H12A.8,
Y34B4A.2, Y34D9A.8, Y36E3A.2, Y37A1A.2, Y37A1A.4, Y37A1B.7, Y37B11A.3, Y37D8A.2, Y37D8A.25, Y37D8A.26, Y37D8A.3, Y37D8A.5, Y37E11AL.1, Y37E11AL.9, Y37E11AM.2, Y37E11B.2, Y37E11B.7, Y37E11B.9, Y37E3.19, Y37F4.1, Y37F4.3, Y37F4.4, Y37F4.6, Y37H2A.14, Y38C1AA.6,
Y38C1AB.3, Y38C1AB.7, Y38C9B.3, Y38E10A.20, Y38E10A.24, Y38E10A.3, Y38E10A.8, Y38E10A.9, Y38F1A.1, Y38F1A.2, Y38F2AR.6, Y38H6A.3, Y38H6C.15, Y38H6C.18, Y38H6C.20, Y38H6C.21, Y38H6C.23, Y38H6C.24, Y38H6C.8, Y38H8A.2, Y39A1A.2, Y39A1A.20, Y39A3B.7, Y39A3CL.3, Y39A3CL.4,
Y39B6A.1, Y39B6A.10, Y39B6A.25, Y39B6A.5, Y39B6A.69, Y39E4A.1, Y39E4B.6, Y39F10A.2, Y39F10A.3, Y39F10C.3, Y39G10AR.16, Y39G10AR.32, Y39G8B.1, Y39G8B.10, Y39G8B.2, Y40B10A.4, Y40B10A.5, Y40B10A.9, Y40C7B.1, Y40C7B.3, Y40C7B.4, Y40C7B.5, Y40H7A.10, Y40H7A.11, Y40H7A.4,
Y41C4A.12, Y41C4A.17, Y41D4A.4, Y41D4A.6, Y41D4A.7, Y41D4B.11, Y41D4B.24, Y41D4B.6, Y41E3.18, Y41E3.22, Y41E3.461, Y41E3.6, Y41E3.8, Y42A5A.1, Y42A5A.3, Y42G9A.2, Y42H9AR.4, Y42H9AR.5, Y43B11AR.3, Y43C5A.2, Y43C5A.4, Y43C5B.2, Y43D4A.2, Y43D4A.3, Y43D4A.4,
Y43E12A.2, Y43F4B.10, Y43F8B.20, Y43F8B.22, Y43F8B.23, Y43F8B.25, Y43F8B.29, Y43F8C.15, Y43F8C.16, Y43F8C.23, Y43F8C.6, Y44A6B.3, Y44A6C.2, Y44A6D.3, Y44A6D.5, Y45F10A.7, Y45F10B.13, Y45F10B.59, Y45F10B.8, Y45F10B.9, Y45F10C.1, Y45F10C.2, Y45F10C.6, Y45F10D.15, Y45F10D.2,
Y45G12C.1, Y45G12C.16, Y45G12C.3, Y45G12C.4, Y45G5AM.6, Y46D2A.2, Y46E12A.2, Y46E12A.5, Y46H3A.5, Y46H3C.4, Y46H3D.8, Y47D3A.20, Y47D3A.21, Y47D3B.12, Y47D7A.15, Y47D7A.2, Y47D7A.3, Y47D7A.7, Y47D7A.9, Y47G6A.15, Y47G6A.18, Y47G6A.19, Y47G6A.21, Y47G6A.22, Y47G6A.29,
Y47G6A.3, Y47G6A.7, Y47G7B.2, Y47H10A.3, Y47H10A.5, Y47H9A.1, Y47H9B.2, Y47H9C.1, Y47H9C.12, Y47H9C.9, Y48A5A.3, Y48A6B.8, Y48A6C.4, Y48A6C.6, Y48B6A.10, Y48C3A.5, Y48G10A.2, Y48G1BL.5, Y48G1BL.6, Y48G1BM.7, Y48G1C.11, Y48G1C.6, Y48G8AL.12, Y48G8AL.13, Y48G8AL.16,
Y48G8AL.7, Y48G9A.7, Y49E10.18, Y49F6C.6, Y49F6C.8, Y49G5A.1, Y49G5B.1, Y4C6B.2, Y4C6B.4, Y4C6B.7, Y50D4A.3, Y50D4A.5, Y50D4B.4, Y50D7A.13, Y50E8A.10, Y50E8A.11, Y50E8A.2, Y50F7A.2, Y51A2B.2, Y51A2D.13, Y51B9A.6, Y51B9A.8, Y51B9A.9, Y51F10.3, Y51F10.7,
Y51H4A.13, Y51H4A.2, Y51H4A.21, Y51H4A.22, Y51H4A.25, Y51H4A.6, Y51H7C.12, Y51H7C.13, Y51H7C.9, Y52B11A.19, Y52B11A.20, Y52B11B.1, Y53C12A.11, Y53C12A.3, Y53C12A.8, Y53C12B.1, Y53C12B.7, Y53F4A.2, Y53F4B.1, Y53F4B.5, Y53G8AL.1, Y53G8AM.4, Y53G8AM.7, Y53G8B.2, Y53G8B.3,
Y53H1B.4, Y53H1C.3, Y54E10A.10, Y54E10A.13, Y54E10A.17, Y54E5A.8, Y54F10AR.1, Y54F10BM.13, Y54F10BM.3, Y54G11A.14, Y54G11A.17, Y54G11A.4, Y54G11A.7, Y54G2A.16, Y54G2A.18, Y54G2A.19, Y54G2A.26, Y54G2A.28, Y54G2A.42, Y54G2A.45, Y54G2A.52, Y54G2A.57, Y54G9A.9, Y55B1AR.3, Y55D5A.1,
Y55D5A.2, Y55F3AM.11, Y55F3AM.13, Y55F3AM.21, Y55F3AM.5, Y55F3AM.9, Y55F3BR.10, Y55F3BR.11, Y55F3BR.6, Y55F3BR.7, Y55F3C.10, Y55F3C.13, Y55F3C.9, Y56A3A.6, Y57A10A.27, Y57A10A.3, Y57A10A.31, Y57A10A.4, Y57A10A.5, Y57A10A.8, Y57A10C.1, Y57A10C.8, Y57A10C.9, Y57E12AR.1, Y57E12B.1,
Y57G11B.2, Y57G11B.6, Y57G11C.1131, Y57G11C.1144, Y57G11C.21, Y57G11C.30, Y57G11C.31, Y57G11C.33, Y57G11C.41, Y57G11C.499, Y57G11C.5, Y57G11C.7, Y57G7A.1, Y57G7A.8, Y58A7A.4, Y59A8B.26, Y59E1B.2, Y59E9AL.5, Y59E9AR.1, Y59E9AR.10, Y59E9AR.8, Y59E9AR.9, Y59H11AM.4, Y59H11AR.4, Y5F2A.3,
Y5H2A.1, Y5H2A.4, Y60A3A.16, Y60A3A.24, Y60A3A.25, Y60A9.1, Y60A9A.1, Y61A9LA.12, Y61A9LA.4, Y62H9A.11, Y62H9A.13, Y62H9A.14, Y64G10A.1, Y65A5A.1, Y65B4A.8, Y65B4BL.7, Y65B4BR.1, Y66A7A.4, Y66A7A.7, Y66A7A.9, Y66C5A.1, Y66D12A.10, Y66D12A.13, Y66D12A.21, Y66D12A.7,
Y67A10A.2, Y67D8B.1, Y67D8B.3, Y68A4A.13, Y68A4B.3, Y69A2AR.12, Y69A2AR.14, Y69A2AR.18, Y69A2AR.19, Y69A2AR.23, Y69A2AR.24, Y69A2AR.25, Y69A2AR.27, Y69A2AR.28, Y69E1A.1, Y69E1A.5, Y69F12A.1, Y69H2.15, Y6B3B.1, Y6D1A.1, Y6E2A.1, Y6E2A.10, Y6E2A.5, Y6E2A.7, Y6G8.15,
Y6G8.2, Y6G8.5, Y6G8.6, Y70C5A.2, Y70C5A.3, Y70C5B.1, Y70C5B.2, Y71A12B.10, Y71A12B.12, Y71A12B.3, Y71F9AL.11, Y71F9AL.9, Y71F9AM.8, Y71F9AR.2, Y71F9B.1, Y71F9B.15, Y71F9B.6, Y71G10AR.1, Y71G12B.10, Y71G12B.18, Y71G12B.2, Y71G12B.22, Y71G12B.23, Y71G12B.32, Y71G12B.35,
Y71G12B.7, Y71H2AL.2, Y71H2AM.1, Y71H2AM.14, Y71H2AM.20, Y71H2B.4, Y73B3A.1, Y73B3A.11, Y73B3A.16, Y73B3A.9, Y73B6A.1, Y73B6A.2, Y73B6A.3, Y73B6BL.12, Y73B6BL.23, Y73B6BL.27, Y73B6BL.270, Y73B6BL.28, Y73B6BL.288, Y73B6BL.29, Y73B6BL.31, Y73B6BL.37, Y73C8B.2, Y73C8B.3, Y73E7A.1,
Y73E7A.3, Y73E7A.5, Y73F4A.1, Y73F8A.13, Y73F8A.15, Y73F8A.22, Y73F8A.35, Y73F8A.36, Y75B12B.1, Y75B12B.10, Y75B12B.3, Y75B12B.8, Y75B7B.1, Y75B7B.2, Y75B8A.28, Y75B8A.33, Y75B8A.39, Y75B8A.8, Y75D11A.3, Y75D11A.6, Y76B12C.4, Y76B12C.9, Y77E11A.12, Y77E11A.3, Y77E11A.8,
Y79H2A.3, Y79H2A.4, Y7A5A.1, Y7A5A.13, Y7A5A.6, Y7A5A.8, Y7A5A.9, Y80D3A.16, Y81G3A.1, Y81G3A.4, Y82E9BL.18, Y82E9BL.19, Y82E9BL.3, Y82E9BL.5, Y82E9BR.2, Y82E9BR.22, Y82E9BR.5, Y82E9BR.6, Y82E9BR.7, Y82E9BR.9, Y87G2A.20, Y92H12A.5, Y92H12BL.1, Y92H12BL.4, Y92H12BR.3,
Y94H6A.10, Y94H6A.2, Y95B8A.6, Y95D11A.3, Y97E10AR.1, Y9C2UA.1, Y9C2UA.2, Y9C9A.13, Y9C9A.17, Y9C9A.5, Y9C9A.8, Y9D1A.1, Y9D1A.2, yap-1, ykt-6, yop-1, zak-1, ZC101.1, ZC132.3, ZC132.8, ZC15.3, ZC155.4, ZC190.5, ZC190.6, ZC190.7,
ZC196.1, ZC196.8, ZC204.17, ZC21.10, ZC21.8, ZC239.13, ZC239.15, ZC239.17, ZC239.22, ZC239.4, ZC239.5, ZC239.6, ZC247.1, ZC250.4, ZC250.5, ZC262.5, ZC266.1, ZC302.3, ZC317.6, ZC373.5, ZC374.2, ZC376.8, ZC395.11, ZC395.4, ZC395.5,
ZC404.1, ZC404.16, ZC412.3, ZC412.8, ZC412.9, ZC416.2, ZC434.10, ZC434.9, ZC443.2, ZC443.3, ZC449.2, ZC449.5, ZC455.1, ZC487.2, ZC504.1, ZC506.1, ZC513.1, ZC513.14, ZC513.2, ZC8.6, ZC84.1, ZC84.6, zer-1, zhit-2, zhit-3,
zhp-1, zhp-3, zhp-4, zig-1, zig-12, zig-6, zig-9, zim-2, zim-3, zip-1, zip-10, zip-11, zip-12, zip-5, zip-6, zipt-11, zipt-2.3, zipt-2.4, zipt-7.1, ZK1037.6, ZK105.1, ZK105.6, ZK105.8, ZK1053.6, ZK1053.7,
ZK1055.3, ZK1055.4, ZK1055.7, ZK1058.9, ZK1067.4, ZK1086.2, ZK1086.3, ZK1098.6, ZK112.4, ZK1127.12, ZK1193.3, ZK1225.1, ZK1225.4, ZK1248.11, ZK1248.15, ZK1248.4, ZK1251.3, ZK1290.1, ZK1290.10, ZK1290.14, ZK1307.1, ZK1307.2, ZK1307.3, ZK1307.4, ZK1307.8,
ZK1320.11, ZK1320.2, ZK1320.3, ZK1320.5, ZK1320.9, ZK154.6, ZK177.3, ZK180.5, ZK180.8, ZK185.3, ZK185.4, ZK185.5, ZK218.8, ZK228.10, ZK228.3, ZK228.4, ZK250.2, ZK262.2, ZK262.4, ZK265.7, ZK328.6, ZK353.3, ZK353.4, ZK354.6, ZK355.2,
ZK355.3, ZK355.8, ZK380.4, ZK381.58, ZK402.1, ZK402.5, ZK418.2, ZK430.5, ZK470.2, ZK484.3, ZK507.1, ZK512.4, ZK512.7, ZK524.4, ZK546.19, ZK546.7, ZK596.2, ZK6.6, ZK6.8, ZK616.2, ZK616.61, ZK622.1, ZK622.4, ZK622.5, ZK632.11,
ZK632.4, ZK637.14, ZK637.15, ZK643.2, ZK643.5, ZK643.6, ZK643.7, ZK652.8, ZK662.2, ZK666.1, ZK666.12, ZK666.8, ZK669.3, ZK669.5, ZK673.11, ZK682.7, ZK686.2, ZK688.11, ZK688.5, ZK688.7, ZK792.4, ZK792.7, ZK795.2, ZK795.3, ZK809.5,
ZK813.3, ZK813.6, ZK822.9, ZK836.3, ZK84.5, ZK856.18, ZK856.4, ZK856.5, ZK858.6, ZK863.1, ZK892.3, ZK896.5, ZK897.10, ZK899.1, ZK899.7, ZK909.7, ZK930.2, ZK930.4, ZK930.6, ZK938.1, ZK938.10, ZK938.3, ZK945.6, ZK973.11, ZK973.9,
ZK993.2, zmp-1, zmp-4, znf-474, znf-598, znf-706, ztf-1, ztf-13, ztf-16, ztf-17, ztf-23, ztf-26, ztf-8, ztf-9, zyx-1

Transcription factor: elt-3 (Transcription factor elt-3)
